# Eastern equine encephalitis

Organism: Homo sapiens
Source: Enrichr library Jensen DISEASES
Set type: genes associated with a disease
Resource: http://diseases.jensenlab.org/

Genes (14):
EXOC7, GYG1, MT-CYB, NAA20, NAA30, PPP1R14C, PRNT, PRSS57, RABAC1, SH2D3A, SH2D3C, SPIN1, XYLT1, XYLT2
